GYS1
Homo sapiens, miEAA, NPInter mature

microRNAs (28):
- hsa-miR-145-3p
- hsa-miR-133b
- hsa-miR-2278
- hsa-miR-516b-3p
- hsa-miR-128-3p
- hsa-miR-29a-5p
- hsa-miR-27a-3p
- hsa-miR-532-3p
- hsa-miR-5195-3p
- hsa-miR-650
- hsa-miR-935
- hsa-miR-140-3p
- hsa-miR-331-3p
- hsa-miR-133a-3p
- hsa-miR-760
- hsa-miR-665
- hsa-miR-30c-1-3p
- hsa-miR-874-3p
- hsa-miR-203a-3p
- hsa-miR-3180-3p
- hsa-miR-194-3p
- hsa-miR-219a-1-3p
- hsa-miR-625-3p
- hsa-miR-27b-3p
- hsa-miR-29b-2-5p
- hsa-miR-4259
- hsa-miR-649
- hsa-miR-4271
